Organism: Homo sapiens
Source: Harmonizome dataset Klijn et al., Nat. Biotechnol., 2015 Cell Line Gene Expression Profiles
Set type: cell line
Association: gene-cell line associations by differential expression of gene across cell lines
Measurement: gene expression by RNA-seq

High expression (505):
DRC10, ANO10, CEBPD, HAS3, PGAM1, COXFA4L3, EIF4E2, ACSL4, SOD2, WFDC21P, RNASET2, APOL1, BNIP3, APOL2, RTRAF, ANPEP, HKDC1, CSGALNACT1, LOC389831, HIGD1A, ATG7, UBTD2, DLG1-AS1, IGDCC4, NFKBIZ,
TMSB10, RIPK2, MRPL33, A4GALT, SGPP2, PPP2R3A, MCTP1, COQ2, CYB5R2, DGCR11, C12orf75, FEZ1, C1QTNF3, LAMC1, PFKFB3, IL20RB, B3GNT4, PFKP, LDHA, IKBIP, RAD54B, ZC3H12A, TMEM9, RRAGA, ARRDC3,
PGCKA1, FZD1, SLCO4A1, MPC2, NAPEPLD, IKBKE, POGLUT2, EIF4E3, TWF2, TNIP1, LOC100507156, LOC100287944, ERFE, SLCO4A1-AS1, MTFP1, PGM1, SLC25A30, TPI1, DNAPTP3, COMMD8, LITAF, HILPDA, AMIGO2, LOXL2, AKR1B1,
NAB1, RAB42, MAP3K8, DENND2B, ITM2B, RAB1A, PGK1, EPS15L1, ANXA4, TERF1, H2AZ1, NAA30, FOSL2, RBPMS, RRM2, VLDLR, KCNC4, DPCD, FAM13A, GCGR, RMDN2, RYR3, ACMSD, MCU, CYBA,
MICU1, NFKBIA, CA12, RIC8B, NR2F2, NIM1K, SNPH, QPRT, NEDD4, FAM13A-AS1, NDRG1, GAREM1, CASP10, PPIF, MTMR6, SLC35F5, CARMIL1, FTH1, SQOR, PIK3R1, OSBPL10, DYNLT1, PLPP3, PAX8, PML,
CASK, PPM1M, DCAF6, ELOC, PLOD2, MACROD2, CYP27A1, MNS1, CPD, C3, SLC9B1, SPON1, DNMT3B, PECR, ADH5, SAT1, HRH1, TAF13, CEBPB, NDUFB3, EFNA5, ATP10D, TUBA1C, ADAM10, RAB9A,
BIRC3, ADCY5, CYB5R3, TUBGCP5, FAM20A, TMEM45A, P2RX4, IKBKE-AS1, SIPA1L2, CLDN1, FAM162A, SIRPA, BCKDK, CFAP96, LMAN2L, VDAC2, CASP8, HOMER2, AK4, OSGIN2, NFE2L2, SMOX, RCN1, MTSS1, TRPM2,
PRKAG2, FRMD4A, GTF3C6, FCHO2, MPZL1, IGFBP7, UXS1, PLSCR1, CISD2, ZNF395, OGFRL1, WHAMM, IER5L, HECW2, SLC6A6, KMO, COBLL1, SLX9, LSM6, GET3, DNAJC15, ABCC4, DDIT4, LAMTOR5, SPOCK1,
ECE1, USB1, JAK1, MIR639, MIX23, PILRA, CGNL1, DMTN, ZBED1, FUT8-AS1, PDZK1, SLC11A2, CRYZ, ADM, PARD3, FGFR1, NSFL1C, TEX30, SH3BP1, IL4I1, MYO1E, PRDX1, MOB3A, MTRR, SLC16A3,
ZNF248, RETREG1, TSTD3P, CFAP221, FARP1, RASIP1, CYFIP1, MFAP1, LOC100133286, DNAJB13, ITGB1, INAFM1, SNTB1, B4GALT7, ALDOA, NIPA2, RAB13, RPL26L1, SLC39A8, CFAP184, LSM3, CP, MIF, MTX1, FUNDC1,
SLC25A37, YWHAH, ZNF319, ABHD5, UBTD1, AKAP19, MIF-AS1, RBX1, RDH10, PFKL, PITPNC1, MGLL, AFAP1L1, STC2, PFDN1, GULP1, MIR1181, RASGRP1, HHIPL2, SBNO2, LIMS1, C19orf53, FAS, CCND3, TMEM165,
RNF144B, STK32C, MEGF11, NUDT18, IRS2, VCAN, BNIP3L, TLCD3A, NPTN, GBE1, DLG1, MYDGF, GYS1, MFHAS1, RAB11B-AS1, TFPI, ENTPD4, ZNF888, SVIL, STBD1, SLC23A1, TYMSOS, SUFU, PKNOX1, CCDC102A,
SYTL3, SNRPG, FOS, ABI3BP, FUT8, WDR54, TUBA8, DHFR, VEGFA, C8orf58, SOWAHD, NDUFC1, MASTL, FAM47E-STBD1, GLIPR1, EXTL3, EMC6, MMAA, NECTIN3, CABLES1, INSIG2, FBXL19, SLC39A14, RASSF2, LTBP4,
ING2, NUDT9, LDHC, NPC1, SEMA4B, ARFGAP3, TMEM169, IQCJ-SCHIP1, HMGB1, GATB, ANP32CP, DHRSX, SLC7A1, NIPA1, GLDC, MKNK2, MAFF, CCNYL1, SCHIP1, GAS2L3, SLC16A4, TNFAIP8, PTPRJ, MRAS, ALDH8A1,
ACTR3, CTSC, CKS2, SARNP, SPAG4, RPL6, BCO2, MAP3K5, CFLAR-AS1, MESD, CCDC12, DNAAF4, RSU1, METTL9, PKD2, IMPA2, RAB43, ARHGEF28, TPCN1, MIR4775, ARHGAP24, CUL2, METTL25, FNDC3B, P4HA1,
BTD, NOP10, ANKZF1, FMNL2, EEF1AKMT1, PEX2, NBN, RALB, SP3, TIMM13, CFLAR, GAR1, THSD1, FZD4, SGK2, TYMP, TKTL1, DIPK2A, COL4A2, UBAP1, GPX8, FKBP2, ZNHIT6, LOC124685, FLJ45513,
ADD3-AS1, CBR1, CDCP1, C10orf55, NFKB1, IZUMO4, HGD, HSCB, AKIP1, LONP1, NIF3L1, TNFSF12-TNFSF13, MX1, C12orf43, PLIN2, MRPL54, PRELID2, HSPA12A, DENND3, STK11, MRC2, DCTN6, OSTC, PGRMC2, RRAS2,
RPS26, PTPN13, LOX, SEPTIN2, SERPINE2, RMC1, TNFRSF10D, GMPPB, C1QTNF3-AMACR, LOC100289097, MIR564, TXNDC15, SEPHS1, HERC2, SLC39A10, CEMIP2, DPYSL2, WHAMMP3, MIR632, LAMC2, AMZ1, ASMTL, TADA2B, HLA-G, ATP5MG,
TPGS1, ABCA12, PPP4R4, FCGBP, RBCK1, INTS6, VGLL4, SH3GL1, ZNF827, SLMAP, ENY2, SOCS3, SORBS1, ALPK3, PLAU, TSLIG3A, SEMA4D, TNFRSF10B, MIPEPP3, ATP6V0E1, TRIR, FGF2, PKM, METTL21A, GALNT18,
FGF11, CPNE2, DAPK1, GLS, AGPAT4, HMOX1, KCNN3, GLT8D2, MPDU1, NKX3-1, TNFSF9, NAMPT, YWHAZ, POLR2E, TGIF1, RCOR2, SEMA6A, ASTN2, AGFG1, MRPL23, RYBP, TPM1, TXNDC12, ATP5MK, ARSB,
SOCS1, TRAPPC5, MPST, RBIS, RELL1

Low expression (781):
PEX1, MIR93, RPL23AP64, TMEM101, NSUN5P1, MVK, GPAT2, BNIPL, SNORA72, SNORA65, PCYT2, CHD5, CNNM3-DT, LYPLAL1, LOC644794, INTS15, SNORA60, LOC171391, SNORD38B, STAG3L3, SEPTIN7P2, POLR1HASP, TTYH1, LOC441242, NME9,
GLS2, LINC01347, MIR4461, SNORA1, PDCL3P4, MIR186, NAPG, LINC01176, SNORD1C, SLC36A1, NPIPB5, SNORD36C, LOC100288069, SOCS7, PDE5A, LOC100507656, SBK1, LOC100134368, SNORA71E, NRG4, USP20, DCXR, ZNF404, MYADML2, CRYGS,
TMC2, CEP95, LOC401127, CELF5, LOC100506459, PCMTD2, AQP11, SLC9A3-OT1, LINC00174, SYNRG, LOC391322, C1orf226, SNORA25, LOC100507131, SNORA9, CCT6A2P, ZNF154, MT-CO2, SMARCD2, CYSRT1, POLM, TRIM52, AGFG2, IQCC, DCAF7,
WDR88, TNK2, CCT6A3P, TBX6, C8G, ZBTB26, SNHG20, CCZ1, NSUN5P2, TEPSIN, LRCH4, NKPD1, CFL1P1, PNPLA7, MALAT1, TAS2R5, MIR647, NPIPA3, TRAF6, MIR4453, NARF-IT1, ANKH, FAM185A, GK5, TIGD4,
INTS2, TSEN54, MED12L, LOC100130547, SS18L1, RUMY4, TTC14, PYGM, UBE2Q2P1, CRSP8P, C9orf72, CATSPERG, MIR7-1, LRRC39, RSPH4A, C6orf89, AKAP9, LINC01004, PMS2P3, POMZP3, MIR4453HG, LOC100134822, RAD51-AS1, PMS2CL, CYP51A1,
AGO4, ULK3, MT-CO1, SMPD3, SYT2, AVL9, MEGF9, PRSS27, LOC100506276, LENG9, SNRPGP15, PFKM, FAHD2CP, PMS2P5, CENPBD1P, ZNF783, BBS10, FTCD, VMA22, LINC01431, DNAJC27, LOC100131564, CCDC126, ANKRD12, MT-ND4L,
TMPRSS5, ZXDC, ELMOD3, TBX1, ANKRD23, CYP2D6, MIR590, CLUHP3, EPB41, DTX2P1-UPK3BP1-PMS2P11, SMA4, FHIP2A, LYG2, RNF32, TMEM94, KRIT1, SCAI, NR2F1, TMEM106B, CTNNBIP1, LOC100133331, CCNP, APOBEC2, LOC100653061, ZNF436-AS1,
GNG13, MIR3916, ACSS2, CRCP, TOMM40L, DCAF17, SMG7, MAFG, MLANA, SNX13, LINC01003, RALGPS1, LOC100130357, SENP5, MT-TM, SNORD14B, GAB2, RPRD1B, GGA3, LOC155060, LINC00265, ADCK2, XRN1, LOC100507250, APOOL,
ACAP2, RNF166, NORAD, LOC100289495, ANKRD13B, LINC01000, MIR25, ZSCAN32, ZSCAN12, MT-TS2, PIGM, ABCC10, PPP1R12B, ZNF397, CUTALP, SNORD60, PMS2P2, SPDYE1, IQCN, GLIPR1L1, RANBP9, KLHL12, ZDHHC11B, KIAA1328, ZBTB39,
WDR5B, SEH1L, DMTF1, ZNF3, C4B, LOC100507033, POLR2J4, PRKAB2, ZNF213, MIR4658, TOR2A, CILK1, AHCYL2, RGL4, PMS2P9, EPG5, UBN1, MYO1G, KLHL41, PAXIP1-DT, COXFA4, EPN3, RNF224, RALGAPB, DCST2,
ELAPOR2, MIP, UBN2, SPDYE3, AIRIM, TPRN, PTAR1, DTD2, ERCC6L2, PHF2, THSD1P1, VAMP2, FRS3, ZKSCAN1, RALGDS, MT-TL2, LOC646719, RETREG3, PAXBP1-AS1, NRN1L, NOS1AP, MST1, NIPAL3, MELTF-AS1, INPP5E,
NUDCD3, TBX10, PMS2P1, NOS3, ZNF79, C4A, UBR2, LOC100272217, PABIR1, ABLIM2, AFG3L2, SNORA63, UBR3, ZBED5, SNORD59B, MIOS, AK3, LOC100270804, CYP2D7, LOC441124, SACK1E, LTB4R, ELP1, NPIPB3, LOC148709,
TRIM65, PFKFB1, GPR35, C6orf136, RNMT, LINC00235, SPEN-AS1, REPIN1, GPT, SNORD36B, CCDC39, VPS8, TRAPPC14, MYO18A, KCNK7, MMUT, SCARNA13, SERPINI1, PHKG1, HCG27, LOC100093631, FOXK2, ANKRD13D, KANSL1, CPT1A,
KIF28P, POLI, HYKK, TMC6, LINC01311, BLCAP, NINJ1, MVB12B, TOGARAM2, LOC401320, GP6, TMED4, KLHL28, ACTR3B, MT-ATP6, INVS, TAFAZZIN, MIF4GD, SNORD87, MIR1914, DUS4L, LOC100288778, ZNF451, SKOR1, GRIN1,
MED20, CHMP1B, BRME1, ERVK13-1, TMOD4, LTO1, DRC3, LOC100506596, HERC1, ZNG1A, LOC100128416, TMEM203, ZNF12, GATAD2B, HEATR5B, CREBZF, RSKR, LOC100505870, GNRH1, ANGEL1, FAM219A, ACAP3, LRWD1, LOC100287042, DGKZ,
MYSM1, RHBDD2, GOPC, HDAC5, RFESD, C4B_2, GPRASP1, CUL9, UCKL1, NPHP4, ZNF800, LINC00526, PLK3, PASK, TPI1P2, ZNF571-AS1, NUB1, MAN1B1-DT, MIR3934, AGO1, MUC6, LOC728323, MYB, PAQR6, LAT,
LOC100505951, MIR600, DELE1, NPPA, MMAB, SLC34A3, RUNDC3B, MTURN, PWWP2B, ZSCAN25, BAG1, CBX2, RNF20, ESAM, NPB, NUMA1, KLHL20, ZNF767P, DOP1A, SPATA7, GIGYF1, SHPRH, LOC100129550, LIG3, ZNF782,
RABGAP1, ZNF517, FANCE, SNORA13, VPS50, FMO5, ERCC6, DPY19L1P1, ZNF789, LOC100294341, FBXW2, NUDT17, PYGO2, DGKD, DCAF16, LMBRD2, FRMD5, MT-TK, RNF32-DT, LOC100506472, TTC13, MLXIPL, ZMAT3, ATXN7L3B, AGAP3,
DYNLT4, C9orf78, SEPSECS, TSLIG3C, SC5D, BTBD18, GBA2, VIPR1, BRAF, LINC00926, RAPGEF1, EXOC1, SLFNL1-AS1, RUBCN, DCDC2B, DDX5, TPCN2, SNORA32, MED13, ZDHHC18, FAM184A, TUG1, SLC15A2, SAP25, ZBTB40,
TMPRSS9, EVI5, CEP76, SP4, INTS6-AS1, WBP2, MIR5047, MED23, SPATA25, LSM14B, CDK13, SNORD6, LYG1, AHI1, REPS1, ANKRD36C, ZNF24, SLC29A3, LOC100630918, SLC22A20P, ATP6V0A2, LINC00652, MIR4517, ZNF324, PROZ,
COX19, ADAM22, SLC23A2, SNORA29, NFYC, MOSMO, CASP2, SNORA5B, COG1, ARL17A, GOLGA1, LINC00294, AHSA2P, CCDC85C, MIR3064, ZNF587, LRIF1, SDE2, LOC389765, RGS11, MTHFR, BCAS3, PDK2, ANAPC2, MIR4657,
LOC399491, DLD, NR1I3, BTBD19, ZNF333, AKAP1, RAPGEFL1, CDK5RAP3, TAF1, GUSBP11, KCNH4, RALBP1, MDM4, MYO15B, ENTR1, COL11A2, TNRC6C, FASN, AKAP6, ZNG1F, EIF2AK1, CLDN15, OSBP, CEP85, KIF3A,
NBPF3, ZNF236, NFRKB, SNORD73A, SMAD2, NR4A2, SPATA32, PSEN2, UVSSA, NEMP1, ATP6V0E2-AS1, PTK6, ANKRD10-IT1, PTGR3, LOC100128653, DLEC1, FAM220A, PCDHB9, DYNC2I2, NUDT19, SLC7A6, ITGA10, PKN1, BRD2, SAPCD1,
GATAD1, ENO3, KMT5C, KBTBD2, ASIC3, WIPI2, LOC100287896, LDB3, LOC554206, UBL4A, EBLN3P, LINC00667, TAX1BP1, CARD14, SNORD58A, LYL1, CAMTA2, RICTOR, WASH2P, LMBRD1, PKD1L1, SNORD97, UFL1, LMOD1, EPM2AIP1,
ZMYM6, TERT, PTCD1, PPP6C, MCM3AP, ALG1L1P, STPG3, ENGASE, RBM45, CBLL1, CEP192, KAT2A, LOC100130705, MIR4653, ATAD3B, BTBD9, CFAP157, STPG1, MXD4, EOLA2-DT, MIR106B, PGAM2, ANKDD1A, COQ8A, MEIG1,
LIMK2, ZNF8, CCDC57, LINC00921, ZNF573, CEP78, ICE2, SMIM5, LRRC37B, SLC25A19, EXOC3-AS1, LOC100133091, MYH15, SLC25A51, VWCE, PRRC2B, EZH1, TMEM168, PDXDC2P, BLTP1, ZSCAN29, LOC100506985, CCNL2, HECTD4, ACVR1C,
PURB, PPARD, CASC3, SNORA71B, SLC31A2, RAB11FIP4, KLF12, SNORD51, ACOT8, TMEM209, CCDC62, SCARNA27, LETMD1, FITM2, MBLAC2, SIRT2, MT-TG, PPM1D, PRMT2IP, SNHG15, FAM133B, METRNL, PRPF39, ZNF746, MYH7B,
NOD1, MST1P2, LOC100507071, TP53, PODXL, GCNT7, GOLGA6L5P, YTHDF1, STARD10, NPPA-AS1, WDR7, POM121C, PLAGL2, ATP6V1A, ASB16, MIR17HG, INCA1, RNF169, TXNRD3, MIRLET7D, RADX, SNORD38A, MLX, MGC15705, DDX51,
TRAPPC8, LOC100506634, GLE1, DUSP18, DENND4B, SNORD2, POM121, LOC93622, LOC100130428, LHX4-AS1, WDTC1, IL17D, EOLA1-DT, SNORD4B, PIK3R3, BICRAL, CLCN6, ZNRD2-DT, APC2, DNAJC16, ZNF507, SMC5, EEIG2, SENP2, VPS41,
ZNF417, PRPF19, ZFP91, DICER1, MARF1, MT-ND5, MDM2, DDX12P, OPA1, ANKS1A, KCNAB2, CNTRL, SNORD12B, S1PR2, CCDC171, RAB25, MBD1, ATP6V0E2, RASGRP4, CYP51A1-AS1, USP42, SLC2A12, SEMA3A, ADAM32, SNORD19,
MROH6, ANKMY1, FBXL20, UCKL1-AS1, MRM2, RBAK, IRAK4, VPS4A, LOC100505771, SCARNA16, ZNF484, MTND2P28, SLC25A25, EGFL8, PRMT3, LINC00847, LOC100507599, MIR1254-1, SNHG11, AGK, SIMC1, WDR27, GRIN3A, FAM229A, SNORA17B,
SLC25A27, GALNT1, LOC652276, NFX1, TRIM66, MADD

Gene list: OV56
cell line derived from ovary (Cancer Cell Line Encyclopedia)
